Organism: Mus musculus
Source: miEAA, miRTarBase mature

microRNAs (19):
mmu-miR-466e-3p, mmu-miR-694, mmu-miR-466d-3p, mmu-miR-297b-5p, mmu-miR-1198-5p, mmu-miR-669m-3p, mmu-miR-1187, mmu-miR-466a-5p, mmu-miR-501-3p, mmu-miR-297b-3p, mmu-miR-297c-5p, mmu-miR-466a-3p, mmu-miR-466e-5p, mmu-miR-500-3p, mmu-miR-467g, mmu-miR-466p-5p, mmu-miR-297a-5p, mmu-miR-511-3p, mmu-miR-466n-3p

microRNA set: Txlnb
